Organism: Mus musculus
Source: miEAA, miRWalk GO mature

microRNAs (17):
- mmu-miR-103-3p
- mmu-miR-128-3p
- mmu-miR-137-3p
- mmu-miR-149-5p
- mmu-miR-15a-5p
- mmu-miR-17-5p
- mmu-miR-181a-5p
- mmu-miR-19b-3p
- mmu-miR-223-3p
- mmu-miR-24-3p
- mmu-miR-301b-3p
- mmu-miR-34b-5p
- mmu-miR-362-5p
- mmu-miR-471-5p
- mmu-miR-541-5p
- mmu-miR-758-3p
- mmu-miR-9-5p

microRNA set: GO0007422 peripheral nervous system development
